Organism: Rattus norvegicus
Source: Rat Genome Database, Mammalian Phenotype annotations

Genes whose perturbation gives this phenotype (1):
- Mecp2 (methyl CpG binding protein 2): PMID:27329765

Phenotype: abnormal scrotum morphology
any structural anomaly of the external sac of skin that encloses the testes
Identifier: MP:0002669
Parent terms: is a abnormal external male genitalia morphology
